Set: Factor V Leiden mutation
Species: Homo sapiens
Database: Enrichr library DisGeNET
Set type: genes associated with a disease
Resource: https://www.disgenet.org

Genes (59):
- CDSN (corneodesmosin)
- PLA2G2A (phospholipase A2 group IIA)
- HABP2 (hyaluronan binding protein 2)
- MTHFR (methylenetetrahydrofolate reductase)
- DPYD (dihydropyrimidine dehydrogenase)
- BMP1 (bone morphogenetic protein 1)
- ACE (angiotensin I converting enzyme)
- PLG (plasminogen)
- MMRN1 (multimerin 1)
- APC (APC regulator of Wnt signaling pathway)
- F7 (coagulation factor VII)
- SERPIND1 (serpin family D member 1)
- TFPI (tissue factor pathway inhibitor)
- PRH2 (proline rich protein HaeIII subfamily 2)
- PRH1 (proline rich protein HaeIII subfamily 1)
- VKORC1 (vitamin K epoxide reductase complex subunit 1)
- C20orf181 (chromosome 20 putative open reading frame 181)
- VWF (von Willebrand factor)
- F3 (coagulation factor III, tissue factor)
- FGB (fibrinogen beta chain)
- PLA2G6 (phospholipase A2 group VI)
- JAK2 (Janus kinase 2)
- SAFB (scaffold attachment factor B)
- CPD (carboxypeptidase D)
- APOH (apolipoprotein H)
- UGT1A1 (UDP glucuronosyltransferase family 1 member A1)
- SSAV1 (simian sarcoma-associated virus 1/gibbon ape leukemia virus-related endogenous retroviral element 1)
- F9 (coagulation factor IX)
- CBS (cystathionine beta-synthase)
- ADAMTS13 (ADAM metallopeptidase with thrombospondin type 1 motif 13)
- ANXA5 (annexin A5)
- SERPINB2 (serpin family B member 2)
- PC (pyruvate carboxylase)
- PROC (protein C, inactivator of coagulation factors Va and VIIIa)
- COX8A (cytochrome c oxidase subunit 8A)
- ITPR1 (inositol 1,4,5-trisphosphate receptor type 1)
- HFE (homeostatic iron regulator)
- ABO (ABO, alpha 1-3-N-acetylgalactosaminyltransferase and alpha 1-3-galactosyltransferase)
- THBD (thrombomodulin)
- CASP3 (caspase 3)
- LPL (lipoprotein lipase)
- SLC67A1 (solute carrier family 67 member 1)
- TSPO (translocator protein)
- GPI (glucose-6-phosphate isomerase)
- SH3BP4 (SH3 domain binding protein 4)
- LOC102724560 (cystathionine beta-synthase like)
- ZFP36 (ZFP36 zinc finger CCCH-type)
- PGPEP1 (pyroglutamyl-peptidase I)
- PRCP (prolylcarboxypeptidase)
- ATD (asphixiating thoracic dystrophy (chondroectodermal dysplasia-like syndrome))
- LPA (lipoprotein(a))
- SERPINE1 (serpin family E member 1)
- PLA2G1B (phospholipase A2 group IB)
- DHFR (dihydrofolate reductase)
- CHRM3 (cholinergic receptor muscarinic 3)
- SERPINC1 (serpin family C member 1)
- VTN (vitronectin)
- F8 (coagulation factor VIII)
- APOE (apolipoprotein E)
